Organism: Candida parapsilosis CDC317
Source: Gene Ontology annotations
Aspect: biological process
Evidence codes: IEA electronic annotation

Genes annotated directly: acts upstream of or within, IEA (7):
- CPAR2_102620 (uncharacterized protein)
- CPAR2_406290 (serine/threonine protein kinase)
- MPH1 (3'-5' DNA helicase)
- MSH3 (mismatch repair protein)
- RAD1 (ssDNA endodeoxyribonuclease)
- RAD54 (DNA-dependent ATPase)
- SPO11 (Spo11p)

Further genes annotated to more specific terms (9):
CDC28, CPAR2_204410, DLH1, MRE11, RAD50, RAD51, SKP1, TEL1, TOP2

GO term: reciprocal meiotic recombination
The cell cycle process in which double strand breaks are formed and repaired through a single or double Holliday junction intermediate. This results in the equal exchange of genetic material between non-sister chromatids in a pair of homologous chromosomes. These reciprocal recombinant products ensure the proper segregation of homologous chromosomes during meiosis I and create genetic diversity.
Identifier: GO:0007131
Synonyms: gene conversion with reciprocal crossover
Parent terms: is a reciprocal homologous recombination; is a meiotic cell cycle process; part of meiosis I
Child terms with annotated genes: meiotic joint molecule formation (1); resolution of meiotic recombination intermediates (2); meiotic strand invasion involved in reciprocal meiotic recombination (2); regulation of meiotic DNA double-strand break formation involved in reciprocal meiotic recombination (2); double-strand break repair involved in meiotic recombination (3)
